GO term: neuronal signal transduction
Species: Rattus norvegicus
Database: Gene Ontology annotations
Description: The process in which an activated neuronal cell receptor conveys information down a signaling pathway, resulting in a change in the function or state of a cell. This process may be intracellular or intercellular.
Identifier: GO:0023041
Parent terms: is a signal transduction
Aspect: biological process
Evidence codes: IBA biological aspect of ancestor; IEA electronic annotation; IMP mutant phenotype; ISO sequence orthology; ISS sequence or structural similarity

Genes annotated directly (4):
- Kcna1 (potassium voltage-gated channel subfamily A member 1): involved in, IMP PMID:22206926
- Rtn4r (reticulon 4 receptor): involved in, ISS; ISO
- Olfm1 (olfactomedin 1): involved in, ISS; ISO
- Maco1 (macoilin 1): involved in, IEA; ISS; IBA; ISO
